Organism: Caenorhabditis elegans
Source: WormBase development annotations

Genes expressed at this stage (418):
- glf-1: WBPaper00035194
- lin-44: WBPaper00002293
- flr-4: WBPaper00025117
- gpa-3: WBPaper00002707
- ceh-32: WBPaper00004825
- stn-1: WBPaper00006127
- ptl-1 (Microtubule-associated protein): WBPaper00002601
- lin-11: WBPaper00004906; WBPaper00029055; WBPaper00050810
- skr-1 (Skp1-related protein): WBPaper00005128
- D2096.6: WBPaper00042274
- sup-26: WBPaper00037660
- unc-130: WBPaper00004379
- chdp-1: WBPaper00049835
- nhr-67: WBPaper00029055; WBPaper00029327
- kin-32: WBPaper00031545
- mir-54 (ncRNA): WBPaper00032329; WBPaper00032927
- unc-52: WBPaper00003715
- daao-1: WBPaper00040844
- elp-1: WBPaper00032363
- fbl-1: WBPaper00026765
- gsa-1: WBPaper00002864
- plr-1: WBPaper00046126
- pxn-2: WBPaper00037647
- vab-15: WBPaper00004685; WBPaper00029055
- mec-17: WBPaper00005356
- ceh-10: WBPaper00002186; WBPaper00029055
- sups-1: WBPaper00059266
- cfi-1: WBPaper00005226
- ceh-34: WBPaper00029055; WBPaper00033137
- smp-2: WBPaper00005258
- nhr-23: WBPaper00003081
- osm-6: WBPaper00002980; WBPaper00029055
- vha-5: WBPaper00028924
- unc-86: WBPaper00053860
- myo-2: WBPaper00027745
- mbk-1: WBPaper00005756
- ant-1.2: WBPaper00031899
- feh-1: WBPaper00005169
- ttn-1 (Ig-like domain-containing protein;Titin;Titin homolog): WBPaper00005546
- unc-53: WBPaper00005353
- wts-1 (Serine/threonine-protein kinase WARTS homolog): WBPaper00035180
- R07B1.9: WBPaper00024505
- cec-1: WBPaper00002566
- tph-1: WBPaper00031671
- unc-96: WBPaper00027703
- vha-6: WBPaper00004601
- ptp-5.1: WBPaper00033469
- vab-19: WBPaper00006290
- unc-44: WBPaper00050654
- ret-1: WBPaper00005282
- tax-2: WBPaper00002584
- ceh-2: WBPaper00005973; WBPaper00029055
- let-381: WBPaper00005730
- strm-1: WBPaper00034639
- lsy-2: WBPaper00027031
- cam-1 (Tyrosine-protein kinase receptor cam-1): WBPaper00003653
- erm-1: WBPaper00059887
- mnp-1: WBPaper00031840; WBPaper00050854
- ace-3: WBPaper00006040
- lgg-2: WBPaper00036347
- smp-1: WBPaper00005258
- ari-1.1: WBPaper00027075
- mua-6: WBPaper00006210
- lon-8: WBPaper00029198
- lim-6: WBPaper00003509; WBPaper00029055
- cep-1: WBPaper00004919
- adr-1: WBPaper00005596
- daf-8: WBPaper00035610
- srf-3: WBPaper00024246
- cnp-3: WBPaper00031862
- ztf-8: WBPaper00027683
- gfi-3: WBPaper00037671
- mfb-1: WBPaper00024548
- hlh-3: WBPaper00049921
- acr-2: WBPaper00037700
- eor-1: WBPaper00024373
- nhr-154: WBPaper00036257
- pst-2: WBPaper00035477
- arf-6 (ADP-ribosylation factor 6): WBPaper00024631
- unc-120: WBPaper00028867
- lir-1 (BED-type domain-containing protein;LIn-26 Related): WBPaper00003532
- agr-1: WBPaper00030960
- kel-1: WBPaper00003638
- trx-1: WBPaper00026991
- txdc-9 (Thioredoxin domain-containing protein 9): WBPaper00006406
- vem-1: WBPaper00024484
- unc-61: WBPaper00006087
- gly-16: WBPaper00005030
- evl-20: WBPaper00005256
- tni-4: WBPaper00025009
- gstk-2: WBPaper00035091
- pes-7: WBPaper00059357
- lam-3: WBPaper00006014
- ngat-1: WBPaper00052947
- sli-1: WBPaper00041856
- ncr-1: WBPaper00024550
- kat-1: WBPaper00027085
- odc-1: WBPaper00024333
- egl-1: WBPaper00057346
- cut-5: WBPaper00025242
- ifc-2: WBPaper00005492
- lev-11: WBPaper00004944; WBPaper00005168
- cwn-2: WBPaper00035405
- eya-1: WBPaper00026796
- qua-1: WBPaper00027129
- cdk-8: WBPaper00042082
- div-1: WBPaper00054520
- nekl-3: WBPaper00046177; WBPaper00050382
- nhr-206: WBPaper00029055; WBPaper00036257
- elo-2: WBPaper00005728
- unc-68: WBPaper00005595
- mir-235: WBPaper00032329; WBPaper00042363
- ldb-1 (LIM domain-binding protein 1;LIM interaction domain-containing protein): WBPaper00004360
- rnt-1: WBPaper00005040; WBPaper00026860; WBPaper00029055
- tlf-1 (TATA box-binding protein-like 1): WBPaper00004352
- ent-2: WBPaper00024337
- mir-56: WBPaper00032329; WBPaper00032927
- vab-2: WBPaper00003843
- dre-1: WBPaper00029151
- vha-17: WBPaper00026591
- unc-98 (Zinc finger protein unc-98): WBPaper00005938; WBPaper00029055
- vha-20: WBPaper00049011
- inx-19: WBPaper00029404
- nhr-207: WBPaper00029055; WBPaper00036257
- unc-27: WBPaper00006358; WBPaper00025009; WBPaper00027335
- cic-1: WBPaper00042082
- pat-4 (Integrin-linked protein kinase homolog pat-4): WBPaper00005261
- phb-2: WBPaper00035277
- egl-18: WBPaper00004833
- lyst-1: WBPaper00049170
- ceh-14: WBPaper00003981; WBPaper00029055; WBPaper00042307
- vha-11: WBPaper00004341
- osm-5: WBPaper00004603
- fig-1: WBPaper00032317
- coh-1: WBPaper00005937
- tsp-15: WBPaper00024872
- fkb-3: WBPaper00029155
- sqt-3: WBPaper00027067
- vab-7: WBPaper00005153
- atx-3: WBPaper00029047
- ptr-4: WBPaper00062109
- msra-1: WBPaper00035203
- ddo-2: WBPaper00040844
- sut-1: WBPaper00030773
- eor-2: WBPaper00024373
- smf-2: WBPaper00035485
- lnp-1: WBPaper00031526
- csk-1: WBPaper00032904
- fozi-1: WBPaper00028855
- egl-4 (cGMP-dependent protein kinase;cGMP-dependent protein kinase egl-4): WBPaper00005621; WBPaper00005774
- nep-1: WBPaper00026731
- ham-3: WBPaper00042069
- egl-13: WBPaper00029055; WBPaper00042395
- vab-3: WBPaper00029055; WBPaper00031561
- plx-1: WBPaper00005257
- tax-6: WBPaper00005483
- lpr-3: WBPaper00052963
- rga-2: WBPaper00030733
- srp-2: WBPaper00006476
- lon-3: WBPaper00005680
- ace-1: WBPaper00003620
- hch-1: WBPaper00002539
- lpr-1: WBPaper00032973
- unc-78: WBPaper00006108; WBPaper00038403
- madd-2: WBPaper00036484
- zig-10: WBPaper00049101
- ifb-1 (Intermediate filament protein ifb-1): WBPaper00006428; WBPaper00056953
- alp-1: WBPaper00026945
- lin-39: WBPaper00032330
- rncs-1: WBPaper00032126
- baz-2: WBPaper00003499
- nphp-1: WBPaper00025119
- spp-5: WBPaper00066889
- ing-3 (Inhibitor of growth protein): WBPaper00032356
- ahr-1: WBPaper00013450
- fut-2: WBPaper00005523
- ida-1 (Receptor-type tyrosine-protein phosphatase-like ida-1): WBPaper00004518
- alr-1: WBPaper00025052; WBPaper00029055
- dpy-7: WBPaper00005422
- rib-1: WBPaper00050624
- pud-1.1: WBPaper00042533
- pdk-1: WBPaper00003568
- unc-73: WBPaper00003027
- exc-5: WBPaper00005032
- sdf-9: WBPaper00006015
- itx-1: WBPaper00037763
- gei-17: WBPaper00055033
- mir-234: WBPaper00032329; WBPaper00056892
- ucp-4: WBPaper00050158
- ant-1.3: WBPaper00031899
- elt-4 (putative transcription factor elt-4): WBPaper00006178
- arf-5: WBPaper00024631
- dsc-4: WBPaper00006232
- bro-1: WBPaper00030954
- unc-2: WBPaper00006005
- asp-1: WBPaper00004299
- flh-2 (FLYWCH transcription factor 2): WBPaper00032187
- hlh-4 (Helix-loop-helix protein 4): WBPaper00054218
- wdr-46: WBPaper00040627
- kal-1: WBPaper00005138; WBPaper00005236
- cyd-1: WBPaper00003752
- nrde-3: WBPaper00067134
- tra-4: WBPaper00028554
- emb-9: WBPaper00002813
- dpy-14: WBPaper00027121
- csq-1: WBPaper00004468
- nas-7: WBPaper00006254
- csb-1: WBPaper00005346
- hrg-1: WBPaper00037674
- snx-1: WBPaper00035888
- pxf-1: WBPaper00024891
- mab-9: WBPaper00003958; WBPaper00029055
- phg-1: WBPaper00005230
- cwn-1: WBPaper00027140
- mab-21: WBPaper00004801
- metl-13: WBPaper00024333
- bli-4: WBPaper00002160
- pag-3: WBPaper00005229
- ddr-2: WBPaper00041722
- ptp-3: WBPaper00005259
- nhr-208: WBPaper00029055; WBPaper00036257
- zag-1: WBPaper00006104; WBPaper00006106; WBPaper00029055
- ife-4: WBPaper00024654
- hda-1: WBPaper00043890
- pmr-1: WBPaper00024915
- pfn-3: WBPaper00026958
- bam-2: WBPaper00006123
- osta-1: WBPaper00042256
- phy-4: WBPaper00031524
- fkb-5: WBPaper00029155
- zyg-8: WBPaper00041513
- plin-1: WBPaper00048536
- inx-6: WBPaper00005996; WBPaper00034741
- trak-1 (HAP1 N-terminal domain-containing protein): WBPaper00031987
- efn-4: WBPaper00005631
- swan-1: WBPaper00028497
- his-71: WBPaper00054191
- ddr-1: WBPaper00041722
- hrpr-1: WBPaper00024309
- str-2: WBPaper00003760
- ceh-43: WBPaper00004947
- eat-20: WBPaper00003907
- gon-14: WBPaper00026963
- skn-1: WBPaper00006024
- hst-2: WBPaper00024916
- ceh-17: WBPaper00004283; WBPaper00029055
- dpy-18: WBPaper00004203; WBPaper00005422
- suro-1: WBPaper00037824
- phb-1: WBPaper00035277
- ife-2: WBPaper00029088
- ceh-93: WBPaper00046864
- eff-1: WBPaper00005122; WBPaper00025022
- gap-3: WBPaper00032198
- pam-1: WBPaper00006165
- gpn-1: WBPaper00028754
- unc-104: WBPaper00004704
- dim-1: WBPaper00005804
- mup-4: WBPaper00004798
- unc-84: WBPaper00005172
- cdk-4: WBPaper00003752
- ltd-1: WBPaper00005491
- cnb-1: WBPaper00005483
- swsn-2.2: WBPaper00042069
- ptp-1: WBPaper00005184
- dgn-1: WBPaper00027321
- nlp-17: WBPaper00065568
- gstk-1: WBPaper00035091
- dyb-1: WBPaper00004614
- nid-1: WBPaper00004414
- nsy-4: WBPaper00028384
- dhp-2: WBPaper00004552
- akt-2: WBPaper00003173
- ced-10 (Ras-related protein ced-10): WBPaper00029000
- pat-12: WBPaper00037850
- lin-12: WBPaper00041920
- ceh-28 (Homeobox protein ceh-28): WBPaper00029055; WBPaper00031358
- fat-3: WBPaper00005757
- gly-18 (GLYcosylation related): WBPaper00052967
- gly-2: WBPaper00005377
- osm-11 (Notch ligand osm-11): WBPaper00032102
- slt-1: WBPaper00004900
- nos-1: WBPaper00003762
- asah-1: WBPaper00065849
- phf-5: WBPaper00005466
- pst-1: WBPaper00035477
- tni-3: WBPaper00025009
- sid-1: WBPaper00005171
- cdh-4: WBPaper00031584
- gpb-2: WBPaper00004687
- cdc-42: WBPaper00059357
- fax-1: WBPaper00003941; WBPaper00026828; WBPaper00029055
- fhod-1: WBPaper00044916; WBPaper00060525
- pros-1 (Homeobox protein prospero homolog 1): WBPaper00029055; WBPaper00041965
- che-2: WBPaper00003761
- xnp-1: WBPaper00024322; WBPaper00024692
- mef-2: WBPaper00004244
- pud-1.2: WBPaper00042533
- exc-7: WBPaper00003609
- dig-1: WBPaper00028377
- smo-1: WBPaper00024467
- cle-1 (Collagen alpha-1(XVIII) chain;Endostatin domain-containing protein;Fibronectin type-III domain-containing protein): WBPaper00004615
- mir-55: WBPaper00032927
- ulp-4: WBPaper00045692
- bus-4: WBPaper00037686
- nhr-153: WBPaper00036257
- ina-1: WBPaper00002850
- mboa-7: WBPaper00031342
- arf-1: WBPaper00024631
- sam-10: WBPaper00037849
- rgef-1 (Ras guanyl-releasing protein 3): WBPaper00004727; WBPaper00038307
- elt-6: WBPaper00004833
- gsto-1: WBPaper00031042
- egl-19: WBPaper00002912
- glt-3: WBPaper00030901
- fkh-8: WBPaper00005730
- pqn-75: WBPaper00053071
- unc-7: WBPaper00033138; WBPaper00034741
- fli-1: WBPaper00030927
- flh-3 (FLYWCH transcription factor 3): WBPaper00032187
- unc-40: WBPaper00002571
- cki-2: WBPaper00006027
- smf-3: WBPaper00035485
- tbx-2 (T-box protein 2): WBPaper00027631; WBPaper00028546
- unc-108: WBPaper00031498
- let-268: WBPaper00004421
- unc-60: WBPaper00005168
- mir-79: WBPaper00032329; WBPaper00044200
- ddo-3: WBPaper00055548
- ets-4 (Transcription factor ets-4): WBPaper00029055; WBPaper00037624
- lin-26: WBPaper00006399
- sel-10: WBPaper00033469
- flh-1: WBPaper00032187
- nab-1 (Neurabin-1): WBPaper00028874
- sup-35: WBPaper00033464
- nhr-40: WBPaper00028428
- tbc-2: WBPaper00034674
- pha-4: WBPaper00002565
- tol-1: WBPaper00004692
- dys-1: WBPaper00003395
- cki-1 (Cyclin-dependent kinase inhibitor 1): WBPaper00006027
- ent-1: WBPaper00024337
- gei-8: WBPaper00042128
- pen-2 (Gamma-secretase subunit pen-2): WBPaper00005374
- mab-7: WBPaper00031131
- unc-45: WBPaper00003423
- slr-2: WBPaper00031832
- bub-1: WBPaper00033465
- phy-2: WBPaper00005422
- unc-75: WBPaper00006029
- mua-3: WBPaper00004799
- set-13: WBPaper00064543
- ver-1: WBPaper00005430
- unc-8: WBPaper00002646
- daf-9: WBPaper00005054; WBPaper00005086
- let-765: WBPaper00036029
- cye-1: WBPaper00005708
- daf-19: WBPaper00003977
- pdi-2 (Protein disulfide-isomerase 2): WBPaper00005422
- unc-3: WBPaper00003083
- spon-1: WBPaper00032007
- dpy-11: WBPaper00005177
- mab-20: WBPaper00003939
- nhr-25: WBPaper00004124; WBPaper00024419
- mdt-28: WBPaper00051354
- unc-1: WBPaper00003828; WBPaper00004649
- rpm-1: WBPaper00004147
- fmi-1: WBPaper00037648
- hum-7 (Unconventional myosin-IXa-like): WBPaper00055566
- hil-1 (Histone H1.X): WBPaper00005366
- egl-20: WBPaper00027140; WBPaper00028436
- elt-3: WBPaper00003515; WBPaper00029055
- daf-16: WBPaper00002914; WBPaper00005025; WBPaper00005026; 1 more
- ace-2 (Carboxylic ester hydrolase): WBPaper00006040
- unc-42: WBPaper00003555; WBPaper00029055
- unc-129 (BMP-like protein unc-129): WBPaper00003139
- rtfo-1: WBPaper00045133
- unc-62: WBPaper00005629; WBPaper00035102
- smf-1: WBPaper00035485
- crml-1: WBPaper00032941
- din-1: WBPaper00024451
- dhs-21: WBPaper00038308
- akt-1 (Serine/threonine-protein kinase akt-1): WBPaper00003173
- sir-2.2: WBPaper00042106
- del-1: WBPaper00051453
- epi-1: WBPaper00006014
- rhgf-2: WBPaper00047112
- ceh-13: WBPaper00005094; WBPaper00029055; WBPaper00032330
- nphp-4 (uncharacterized protein): WBPaper00025119
- vha-8: WBPaper00006007; WBPaper00027625
- che-14: WBPaper00004384
- gtr-1: WBPaper00042213
- mir-124: WBPaper00035973
- ced-3: WBPaper00029147
- let-363: WBPaper00005456
- sup-9: WBPaper00006135
- ric-19: WBPaper00006025
- pcs-1: WBPaper00024493
- dkf-2 (Serine/threonine-protein kinase dkf-2): WBPaper00035080; WBPaper00033117
- such-1 (Suppressor of spindle checkpoint defect 1): WBPaper00037671
- mig-22: WBPaper00024879
- gob-1: WBPaper00026837
- egl-17: WBPaper00003045
- tni-1: WBPaper00025009
- ceh-22: WBPaper00002011; WBPaper00005167
- tlp-1: WBPaper00005188
- pgrn-1: WBPaper00038205
- glo-1: WBPaper00035290
- gos-28: WBPaper00034768
- ceh-24: WBPaper00003015; WBPaper00029055; WBPaper00052967
- dyf-11: WBPaper00031375
- smd-1: WBPaper00024333
- peb-1: WBPaper00004526; WBPaper00024643; WBPaper00013471
- pha-1: WBPaper00024215
- ddo-1: WBPaper00040844
- lin-3: WBPaper00039902
- sma-6: WBPaper00005021
- cng-3: WBPaper00024571
- sta-1 (Signal transducer and activator of transcription 1): WBPaper00028315; WBPaper00029055

Genes expressed at this stage: WBPaper00001497 (4):
- hsp-16.1 (Heat shock protein Hsp-16.1/Hsp-16.11)
- hsp-16.41 (Heat shock protein Hsp-16.41)
- hsp-16.2 (Heat shock protein hsp-16.2;SHSP domain-containing protein)
- hsp-16.48 (Heat shock protein Hsp-16.48/Hsp-16.49)

Genes expressed at this stage: WBPaper00002318 (4):
- magu-4 (PDZ domain-containing protein)
- glb-1 (Globin-like protein)
- bre-3 (Beta-1,4-mannosyltransferase bre-3)
- dgk-3 (putative diacylglycerol kinase 3)

Genes expressed at this stage: WBPaper00003717 (4):
- wrt-1 (Warthog protein 1 N-product)
- wrt-2 (WaRThog (hedgehog-like family))
- wrt-3 (Warthog protein 3)
- wrt-4 (Warthog protein 4 N-product)

Genes expressed at this stage: WBPaper00004623 (13):
ins-1, ins-11, ins-18, ins-2, ins-21, ins-22, ins-23, ins-3, ins-4, ins-5, ins-6, ins-7, ins-8

Genes expressed at this stage: WBPaper00005281 (12):
nhx-2 sel-2 F41C3.2 aldo-2 F54C9.7 iff-2 F44B9.2 T03F1.6 smg-4 glt-6 dhs-31 F55G1.6

Genes expressed at this stage: WBPaper00024175 (4):
bbs-1 bbs-8 bbs-2 osm-12

Genes expressed at this stage: WBPaper00024590 (5):
ifb-2, ifc-1, ifd-1, ifd-2, ifp-1

Genes expressed at this stage: WBPaper00027683; WBPaper00029055 (5):
nhr-35, nhr-43, pqm-1, ztf-3, ztf-6

Genes expressed at this stage: WBPaper00029055 (153):
xnd-1, F10C2.7, ceh-18, K12H6.12, C08G9.2, mex-5, npax-1, spe-21, nhr-41, dsc-1, nhr-214, F57A8.1, blmp-1, ceh-63, atf-6, php-3, aptf-1, nhr-58, nhr-237, ceh-85, dmd-10, dhhc-12, mnm-2, nhr-90, cey-3,
ceh-39, dmd-4, math-35, nhr-71, duxl-1, dhhc-11, atf-2, dmd-7, hmg-6, C27D8.4, snpc-1.3, C24B5.4, nhr-260, ets-5, F26A3.7, dxbp-1, nhr-179, mgl-2, nhr-65, mls-1, nhr-132, ceh-57, lpd-2, nhr-228, nhr-51,
nhr-28, aptf-3, nhr-56, ceh-88, dhhc-14, hmg-1.1, W05H12.1, zip-5, lim-4, prx-11, secs-1, nhr-3, atf-8, hmg-5, hmg-20, ceh-33, npax-2, nhr-187, nhr-178, nhr-152, ceh-27, nhr-258, hmg-4, elf-1, ref-2,
dmd-9, ceh-82, dmd-5, zfp-2, hbl-1, nhr-73, blos-1, nhr-47, ceh-81, nhr-183, ceh-9, B0554.5, unc-4, nob-1, nhr-181, mec-3, xbx-1, lin-29, ceh-31, nhr-133, nhr-113, nhr-52, nhr-213, hnd-1, ccm-3,
ceh-90, zfh-2, cebp-2, fan-1, nhr-63, nhr-42, T28H11.8, T08B2.11, bgnt-1.8, nhr-44, npax-3, sma-4, ceh-6, tsct-1, mam-8, C46E10.8, egl-38, ceh-75, nhr-123, H16D19.3, oma-2, ceh-19, nhr-226, ceh-23, F58G1.2,
lin-48, F27D4.4, nhr-271, nhr-196, ztf-22, pole-3, rnf-113, ceh-36, ceh-44, nurf-1, T07F8.4, nhr-137, hrpc-1, attf-6, nhr-15, nhr-165, mdl-1, nfya-1, nhr-37, R07G3.8, F54F2.9, nhr-166, F49C12.6, efl-2, dyla-1,
lsy-27, ztf-18, egl-5

Genes expressed at this stage: WBPaper00031003 (13):
mlc-1 F09B9.4 F21H7.3 R04B5.5 D2007.1 sgca-1 aakg-3 madd-3 C18B2.3 ndx-1 sgcb-1 set-18 pho-14

Genes expressed at this stage: WBPaper00032329 (44):
let-7, mir-1, mir-2, mir-228, mir-231, mir-232, mir-236, mir-238, mir-242, mir-243, mir-244, mir-245, mir-247, mir-250, mir-251, mir-255, mir-259, mir-268, mir-35, mir-355, mir-360, mir-41, mir-42, mir-44, mir-45,
mir-46, mir-47, mir-51, mir-53, mir-57, mir-59, mir-60, mir-61, mir-63, mir-72, mir-75, mir-76, mir-788, mir-793, mir-794, mir-797, mir-80, mir-83, mir-90

Genes expressed at this stage: WBPaper00034741 (11):
inx-1, inx-11, inx-16, inx-17, inx-18, inx-20, inx-5, inx-7, inx-8, inx-9, unc-9

Genes expressed at this stage: WBPaper00036040 (20):
bbln-1, C02E7.6, C34F6.10, C46G7.2, F08B12.4, F22E5.9, F29B9.8, F36A2.7, F53E10.6, insc-1, K10B3.1, K11H12.7, otpl-2, pmpl-1, swt-3, T03G6.3, tmie-1, twf-2, ZC443.3, zig-12

Genes expressed at this stage: WBPaper00050382 (4):
mlt-2, mlt-3, mlt-4, nekl-2

Life stage: fully-elongated embryo Ce
620-800min(hatch) after first cleavage at 20 Centigrade. Cell number remains at ~560 cells, with some new cells generated and some cells go through programmed cell death. A stage after elongation is over. The last stage of embryogenesis. Also called pre-hatched embryo, late embryo or morphogenetic embryo.
Identifier: WBls:0000021
Synonyms: late embryo; morphogenetic stage; pre-hatched embryo
Parent terms: is a occurrent; is a C. elegans life stage occurring during fully-elongated embryo; part of embryo Ce
